# tissues, cell types and enzyme sources

Organism: Homo sapiens
Source: Harmonizome dataset TISSUES Experimental Tissue Protein Expression Evidence Scores
Set type: tissue
Association: protein-tissue associations by integrating evidence from experimental studies
Measurement: association by data aggregation

A structured controlled vocabulary for the source of an enzyme. It comprises terms of tissues, cell lines, cell types and cell cultures from uni- and multicellular organisms. (BRENDA Tissue and Enzyme Source Ontology, BTO_0000000)

Genes (1642):
CALM2, ENO1, DDI1, XRCC6, FTL, HLA-B, TUBA1B, TUBA1A, EEF1A1, RFPL4A, GTF2H4, RPL7A, PPIA, HLA-DQA1, ZNF592, MDGA1, IGF2, NRIP1, TMSB4X, PGK1, MBP, SERINC1, HSPG2, EEF1G, RPL8,
RPL9, RPL4, RPL3, IGHG1, HSPA1A, PRSS1, RACK1, FTH1, TUBB, CEBPB, B2M, PSAP, BFAR, TXNIP, ATP5F1A, LMNA, SPTBN4, SPTBN2, DDX5, ACTB, UBC, PKM, NONO, EIF3L, COL12A1,
ANXA2, TRGC2, P4HB, SPX, GRN, FN1, GNAS, RPS3A, PLP1, CD74, GAPDH, EIF4G2, GPI, HAUS8, RBMX, HMGA1, RPL13A, MACF1, GFAP, NHERF4, USF2, NCF1, ISG20L2, CLU, ACTG1,
ALB, NFE2L1, LDHA, NDRG1, AHNAK, EIF4A1, EIF4A2, VIM, HSP90AB1, RPL15, RPL10, LTF, HSP90AA1, DOK7, HSPA8, GCG, RPS4X, RPS6, RPS3, RPS2, RPSA, AHNAK2, TPT1, APLP2, RPL10A,
ALDOA, UBE2Q2, TCOF1, SPPL3, OPA1, FBL, ITGA9, ITGA2, ITGA3, ITGA4, ITGA5, ITGA6, ITGA7, UFSP2, INKA2, CHST3, ITGAV, ITGAL, ITGAD, ITGAE, IGF2R, CKS1B, SLC36A1, ART3, CADPS2,
RLF, CRTAP, ADPGK, CPEB4, CPEB2, SRBD1, ABAT, CFH, CFI, CFD, CFB, OPA3, AAAS, SIDT2, AAGAB, ABCE1, ZNF112, SEZ6L, PRKAR2A, PRKAR2B, MAGT1, PHACTR4, PHACTR3, PHACTR2, VMP1,
NR1D1, NR1D2, OGFR, PTCH1, TIMM44, ERGIC2, ERGIC3, ERGIC1, B3GAT3, B3GAT2, B3GAT1, CALM3, SPG21, CALM1, GSDMD, UPK1B, DLGAP1, DLGAP4, DLGAP5, C19orf12, OIP5, FBXL19, PTPN18, PTPN13, PTPN12,
PTPN11, PTPN14, LYAR, DMRTB1, TRAPPC6A, TRAPPC6B, HLA-DQB1, MSMB, HLA-DQB2, LOC643733, LPAR1, CAMKK2, CAMKK1, MYDGF, CHMP3, RPL36AL, CHMP7, CHMP5, HOXA10, TDG, JPT1, ENTPD6, LRRC27, LRRC23, MPDU1,
LRRC20, LRRC28, GCNT1, GCNT3, GCNT2, LPCAT4, LPCAT2, LPCAT3, LPCAT1, TAGLN, DLEC1, ALPP, CCDC174, PDK1, PDK3, PDK2, EBP, PDK4, LNPEP, SEC61A1, SEC61A2, ALPL, DDIT3, DDIT4, GOLGA8A,
GOLGA8B, PTPMT1, ATP5F1C, NPC2, NPC1, RAB3GAP2, RAB3GAP1, DAG1, ETHE1, SGSM3, KDM1A, KDM1B, FCER1G, BTG2, BTG1, SRD5A3, SRD5A1, DCPH1, GGA1, GGA3, GGA2, FHOD1, FHOD3, GJC1, PSMB9,
PSMB8, PSMB7, PSMB6, PSMB5, PSMB4, PSMB3, PSMB2, PSMB1, LMBR1L, LTN1, NACC2, VPS13D, NACC1, VPS13A, SH3KBP1, VPS13C, VPS13B, BEX4, BEX2, BEX1, TMEM163, TMEM165, TMEM164, EVI2A, TMEM168,
EVI2B, FOXN1, FOXN2, FOXN3, NICN1, COL14A1, TAP1, TAP2, SNAP91, MACROD1, SELENOF, KRR1, PIMREG, CIBAR1, TP53I3, MB, RALBP1, ZNF830, ZNF839, LRIF1, PHAX, SUGCT, TSPY1, SLC17A9, SLC17A5,
SLC17A7, ITCH, CHMP4A, CHMP4B, COBLL1, TMEM255A, DENND2B, ST7, ZNF302, ZNF300, STS, HOXB13, IFT81, PPP3CA, PPP3CB, PPP3CC, RPL12, IFT88, GPATCH2, TEX28, MTCH2, MTCH1, SYT1, SYT4, SYT5,
SYT7, TIAL1, FUBP3, FUBP1, SCHIP1, NBL1, SYP, DRC7, C22orf39, MTARC1, SMPD4, SMPD1, SMPD2, TTC28, TTC29, IFT56, TTC27, TTC23, ENO3, ENO4, ANKFY1, OBSCN, SRRD, MCL1, SORBS1,
SORBS3, SORBS2, ODC1, PDSS2, PDSS1, RHEX, FKBP14, FKBP15, UBE2J1, FKBP10, FKBP11, FBXO11, FBXO16, FBXO17, FBXO15, BCLAF1, PLA2G6, CCDC71, GHITM, CSHL1, FKBP1A, STEEP1, RADX, UNC50, NKAIN4,
NKAIN2, MAP1A, MAP1B, UNC5B, UNC5C, VGF, MAP1S, CCP110, FERRY3, RPL18A, CEND1, EPB41L1, PPCDC, EPB41L3, EPB41L2, EPB41L5, ACSS3, ACSS2, ACSS1, KIDINS220, GSDME, MAGEH1, WNT2, RNF170, PCNA,
ZBTB7A, ZBTB7B, PCNP, PCNT, DKK1, PCNX1, C14orf119, PACRG, UFD1, ILF3, ILF2, BOK, BOC, LOC283788, DENND2D, PPT1, INPP4A, SAFB, PPP1R26, PPP1R21, NGLY1, ZNF605, LMX1A, ZCCHC24, CNR1,
OTULIN, TGS1, ANKS1B, ANKS1A, ADAM10, ADAM12, ADAM15, HAGH, G3BP1, OPALIN, U2AF1L4, NDEL1, SHANK3, SHANK2, PCSK9, PCSK2, PCSK1, PCSK6, PCSK7, PCSK5, TC2N, PLTP, SETBP1, PAXIP1, DCAF1,
RPL13AP3, USE1, CNRIP1, CDC34, CDC37, SPIN2B, PGLS, UNKL, CCNA2, DIAPH2, CCNA1, DYNC1I1, VPS28, DYNC1I2, SKA1, SKA2, PPP1R13B, PPP1R13L, TMC5, TM4SF18, TM4SF19, LAMB1, LAMB3, LAMB2, ATP7A,
ATP7B, MPHOSPH9, MPHOSPH8, MPHOSPH6, ASTN2, CCDC162P, RSPH9, MGA, MGP, GJB6, ADSS2, SAMD4A, ADSL, SAMD4B, GAS2L1, JPT2, ZW10, RSRC2, HLA-DMB, CDADC1, GABBR1, NLGN2, NLGN3, ARHGAP44, CASQ1,
CASQ2, NUP107, TNNT1, CDC42EP3, CDC42EP2, CDC42EP1, CDC42EP4, ABI2, ABI1, TESC, PITPNC1, TIMP1, CLINT1, C4B, AHRR, ADCY4, ADCY5, ADCY6, ADCY1, ADCY2, ADCY3, NUCKS1, CLBA1, XRCC1, XRCC3,
XRCC5, MEIS3, MEIS2, MEIS1, C20orf96, ELAC2, MACROH2A2, OPTN, BHMT, MCCC1, ACACA, ACACB, ZDHHC3, PLA2G2A, BACC1, CYFIP1, CYFIP2, GUSBP1, LHPP, NUP188, GLT8D2, GLT8D1, REG1A, REG1B, MRGPRF,
HES1, BPNT1, BCL9, BCL6, BCL3, BCL2, NPEPL1, CLMN, MTM1, SERPINB9, SERPINB8, CSNK1G1, SERPINB1, SERPINB2, SERPINB5, SERPINB6, FAM76B, EXD2, ELP4, ELP3, ELP2, SPRYD3, SPRYD4, SPRYD7, KLHDC4,
KLHDC2, KLHDC3, ASXL1, ASXL2, HDDC2, DONSON, SPATA13, SPATA18, CPLX2, C11ORF48, CSTPP1, HFE, GPR146, ZNF213, GPR142, SLC7A6, CITED1, HLA-A, DAGLB, HLA-F, SLC7A1, HIRA, RIN1, RIN3, RIN2,
WWOX, RIPK1, RIPK3, RIPK2, PDCL, MMS19, ZNF419, ZNF415, ZNF414, ZNF410, GLIPR2, GLIPR1, ZNRD2, RASA4, RASA1, RASA3, ACTN2, ACTN1, BEX3, ACTN4, EZR, ABLIM1, ABLIM3, ABLIM2, ARB2A,
GSTZ1, RAB6A, RAB6B, RAB6C, GDI2, GDI1, IFT70A, SPDL1, SPART, NAPEPLD, HGSNAT, CRYZL1, SERF2, NAT9, ADGRL4, ADGRL2, ADGRL3, ADGRL1, FAIM2, KYAT1, KYAT3, COX5A, COX5B, TMEM258, TMEM254,
SIPA1L1, SIPA1L2, SLC35F5, SLC35F6, SLC35F2, SUPV3L1, TRMT112, MPC2, TSPAN12, TSPAN13, TSPAN14, TSPAN15, TSPAN17, EAF1, TMUB1, TMUB2, SYNCRIP, MMAB, ALG8, PDXK, ALG2, ALG3, ALG1, ALG6, ALG5,
WIF1, PDXP, RNGTT, IQCN, ELAPOR2, RTN1, CLUL1, FECH, ADAP1, KLHL10, KLHL12, KLHL13, KLHL18, IGIP, SLN, SLK, SLA, PHYH, NOTCH4, MEAF6, AZIN1, NOTCH1, NOTCH2, NOTCH3, ZNF655,
DYNLT2B, ZNF652, N4BP2L1, RAPGEF5, RAPGEF6, RAPGEF1, RAPGEF2, RAPGEF3, ZNF384, POC1A, POC1B, SNRPD3, SNRPD2, SNRPD1, IFT46, GLDC, QPCT, PC, DHRS11, DHRS12, DHRS13, GPHRB, GPHRA, SPOUT1, LGMN,
EHMT1, EHMT2, ADIPOR2, ADIPOR1, MARK4, MARK1, MARK2, MARK3, IGBP1, TPD52L2, TPD52L1, ACTR3B, WDR13, WDR12, WDR11, WDR19, WDR18, FAM204A, USP9X, USP9Y, NPTXR, INAVA, AIRIM, PLOD3, LDLRAD3,
HPCA, APEH, DEFB130A, KCTD13, KCTD12, CRCP, KCTD10, KCTD17, KCTD15, KCTD19, KCTD18, H6PD, SLC25A35, SLC25A37, SLC25A36, SLC25A30, SLC25A33, SLC25A32, SLC25A39, SLC25A38, TUBA1C, CHMP6, EEIG2, EEIG1, RIMKLA,
RIMKLB, PCID2, POMT1, POMT2, AIF1, AGPS, STOM, C8orf33, NPLOC4, SSBP4, PBLD, PGPEP1, SMU1, SSRP1, GPC1, GPC3, GPC4, GPC5, GPC6, MPHOSPH10, ORM1, ORM2, NSD2, ALDH3A2, ALDH3A1,
EDC3, EDC4, MYO19, ANAPC1, ANAPC2, ANAPC5, ANAPC4, ANAPC7, PSMD14, PSMD11, PSMD10, PSMD13, PSMD12, RTF2, NMI, EXOSC10, MOBP, MOB2, SLC66A3, MOB4, NHSL3, HMGB3, EEF1A2, MNDA, CEP43,
CALY, CALR, CALU, CHPF, DHX29, ZFHX4, RFFL, ZFHX3, RFC2, DENND10, RAB27A, LSAMP, PABIR1, PABIR2, CYP2D6, SPRR3, DHX40, TRIM9, TRIM8, PFN2, TRIM3, TRIM2, TRIM5, TRIM4, TRIM6,
PPA2, PPA1, NUP62, CSF1R, SIPA1, SSX2IP, PPAT, DCXR, NFYC, NFYB, NFYA, CCNI2, NLE1, SKIL, CYTH1, CYTH3, CYTH2, CYTH4, DPH1, DPH2, DPH3, DPH5, SPAST, DPH7, PAH,
PAM, DCN, DCK, THRB, THRA, DCX, DCT, CDH20, CDH26, FLRT3, FLRT2, TRPT1, PXYLP1, ARCN1, TLE5, AEN, PPP6C, HSPA4L, EIF4EBP1, CEP120, MOG, LRRC37A3, CSDC2, INTS11, PDHA1,
TCAP, CKMT2, RILPL1, RILPL2, FMR1, SEL1L3, LYPD5, LYPD3, LYPD1, CALCOCO1, CALCOCO2, RGS4, RGS5, RGS1, RGS2, RGS3, RGS9, FSD1L, CDK2AP1, CDK2AP2, MRPS9, MRPS7, MRPS6, MRPS5, IFI35,
CD27, MRPS2, IFI30, CD24, NKIRAS2, NKIRAS1, FAT1, PSG9, PSG6, PSG4, PSG5, PSG2, PSG3, PSG1, LSM4, COL27A1, LSM5, HMBS, CASTOR1, TMEM242, AKR7A2, DDA1, GAMT, CTRB1, PLCD3,
PLCD1, H1-2, SOS2, SOS1, CAB39, CKMT1B, DEFA1B, BCL2L11, BCL2L13, BCL2L12, FAM27C, HSD11B2, HSD11B1, ISYNA1, GTF2H3, GTF2H1, GTF2H5, ALDH1B1, COX7A2L, SMARCC2, SMARCC1, RYK, LHX2, BLOC1S1, LHX9,
NADK2, SLC38A5, SLC38A7, SLC38A6, SLC38A1, SLC38A2, SLC38A9, YBX1, YBX3, YBX2, STIP1, CHIC1, VSNL1, SDCCAG8, ENTR1, CDIPT, NCOA2, NCOA3, NCOA1, NCOA6, NCOA7, NCOA4, NCOA5, RIF1, STARD3NL,
SREK1, ERO1A, CDIP1, AP1S1, ZNF496, ERF, ERG, CBLL1, ERH, NLGN4X, FBN1, AOAH, EEPD1, FRYL, DEXI, IDI1, IDI2, TMEM185A, UBXN11, POTEM, FCHSD2, HIGD2A, UBA52, TLNRD1, MESD,
IBSP, NID2, NID1, BTG3, SOSTDC1, OSTM1, DAW1, FANCG, FANCC, FANCA, HNRNPAB, FANCL, FANCI, CA5B, HNRNPA3, HNRNPA0, HNRNPA1, MINDY3, HSPD1, CIAO3, MTX2, MTX1, ATP10D, KRIT1, CDPF1,
SCRIB, TYMS, TYMP, WWP2, WWP1, TPI1, CTSH, CTSK, CTSL, CTSO, CTSA, CTSB, CTSC, CTSD, CTSF, CTSZ, CTSS, CTSV, AMMECR1, EMD, EMB, AFF4, AFF3, PDPN, PDPR,
TMEM94, WASHC5, UBA6, PDP1, PDP2, UBA5, UBA2, UBA3, UBA1, PWP2, PWP1, PHF20, PHF23, TAGAP, RPAIN, GLUL, CPXM1, PNO1, CPXM2, PENK, GPR63, GNS, JARID2, GNE, TMEM33,
NT5C1B, SCD5, POGK, SDS, ANO10, POGZ, PRUNE2, NRCAM, PNLIP, LYZ, LYN, PRH2, ACOT11, IP6K2, IP6K1, ACOT13, MYO15B, KATNBL1, NFKBIB, NFKBIE, NFKBIZ, BLTP2, PLAC9, PLAC8, RPGRIP1,
DLX6, NACA, GATAD1, PDGFC, VAV3, VAV2, TP63, MARS2, CACTIN-AS1, PYGO2, CRHBP, FERMT2, FERMT3, CRNKL1, TPTE2, WDR91, SYNGR2, USP6NL, KLHDC8A, USP12, USP10, USP11, USP16, USP14, USP15,
USP18, USP19, INPP1, IFFO1, CRKL, IFFO2, UBAC2, UBAC1, SUPT5H, SLC35E2B, FXR1, FXR2, CYP4X1, ODR4, RHBDD2, RHBDD3, RHBDD1, KLC2, KLC4, CHCHD2, CHCHD3, CHCHD6, CHCHD7, CHCHD5, ZNF512,
ZNF513, ZNF510, ZNF511, ZNF516, HNMT, TMTC2, TSPYL4, TSPYL5, TSPYL1, TSPYL2, XIRP2, VWF, GARRE1, CDH17, NTN4, SI, B4GALNT1, B4GALNT3, C18orf32, LINC00488, NDE1, NUDC, DEFA5, DEFA1, NUMBL,
FOXP4, NRP1, NRP2, SPHKAP, MAGED4B, GSTA4, GSTA1, DYNLT1, DYNLT3, STRAP, RNF207, UBL4A, STRA6, SIGLEC14, KIFC2, KIFC3, SYNPO2, DMRT3, PROS1, PLA2G12A, TNKS2, HS6ST1, HS6ST2, PLPBP, TCERG1,
CNBP, INTS12, INTS10, ETFRF1, TXN2, AGAP1, AGAP3, TAPT1, CCL4L2, BASP1, SLC23A2, GDPD5, GBA1LP, YWHAQ, YWHAH, YWHAB, YWHAG, YWHAE, FCRLA, CHST11, CHST10, CHST12, CHST15, ROCK1, ROCK2,
SPMIP4, LRRC4, LRRC1, RFNG, MORN4, PLD6, MORN1, PLD1, PLD2, PLD3, RRP1, DOCK8, DOCK9, SCO1, RRP8, RRP9, DOCK1, ZNF75D, DOCK7, GRIA4, DOCK5, ACSBG1, ACSBG2, TNFRSF12A, SCNN1B,
SCNN1A, TSLIG3C, TSLIG3A, SCUBE3, ZNF750, RPSA2, SMIM11, SMIM15, SMIM14, SMIM19, HACE1, NT5DC2, DBR1, NT5DC1, RUSC2, RUSC1, PPIH, PPIG, PPIF, PPIE, PPID, PPIC, PPIB, FGF1, CAMSAP1,
DCPS, THEMIS2, LLPH, DCP2, LZIC, NAA50, CFDP1, ATF6B, FAM193A, PDE7A, TPPP3, TDP2, PIR, PI3, ANKRD52, ANKRD50, ANKRD54, KBTBD7, KBTBD4, KBTBD2, AMN, AMT, RASL11B, GLRB, FAM91A1,
RBM26, RBM27, RBM25, RBM22, RBM23, RBM28, EPHA4, EPHA2, COL9A2, COL9A3, COL9A1, GLB1L2, ARL1, ARL3, ARL2, RRM2, RRM1, ZC3H12A, TSR1, TSR3, TSR2, TF, TG, TXNL1, TAPBPL,
CYP3A5, CPA1, SRSF11, SRSF10, NECTIN1, NECTIN3, ZFYVE21, TPCN1, PIDD1, BBOX1, CRYBA2, CRYBA1, CRYBA4, RWDD2B, ARL13B, GFM1, GFM2, SLC4A4, SLC4A7, SLC4A3, SLC4A2, DCTN2, DCTN3, DCTN1, DCTN6,
SLC4A8, DCTN4, DCTN5, KCMF1, RPS4Y1, KNTC1, PLCL2, MXRA5, MXRA7, MXRA8, IGSF8, TRAK2, IGSF1, IGSF3, TRAK1, HACL2, ITGB1, ITGB3, ITGB2, ITGB5, ITGB4, ITGB7, ITGB6, ITGB8, SLC37A1,
MAT1A, RAN, FGR, USP36, FGG, FGA, FGB, EXT2, EXT1, MAP3K20, ALDH5A1, SPTY2D1, TCTA, CASD1, APOBEC2, CEL, BLTP3B, RNASEH2A, RNASEH2C, RNASEH2B, MAOB, MAOA, NEIL1, NEIL2, HNRNPR,
CLYBL, AHI1, SNCAIP, C1QBP, HNRNPL, VSTM4, RAD54L, ABCB1, ABCB7, ABCB6, ABCB9, ABCB8, GOLGB1, PMAIP1, SNRNP200, GADD45A, GADD45B, GADD45G, ZYG11B, ZNF277, ZNF276, ZNF275, ZNF274, KCNV1, ARHGEF37,
CTXN3, MAML1, HERC1, HERC3, HERC2, HERC4, HERC6, PEX5L, SLCO2B1, PRR30, PRR35, SHFL, REX1BD, MKNK2, MKNK1, ZSWIM9, OSBP2, LRP2, LRP3, LRP6, LRP4, LRP5, LRP8, STIM1, STIM2,
ANTXR1, ANTXR2, MAP2, TBCCD1, MAP6, MAP7, MAP4, TEAD3, TEAD2, TEAD1, CAMLG, TEAD4, PTPN23, PTPN20, PTPN21, PLEKHF2, DAAM1, SERPINI1, C6orf136, EBPL, YY1AP1, TOM1L2, MAPT, ANKMY1, ANKMY2,
MYCBP2, HK2, HK1, TBX2, MOB3C, MSRA, SUPT4H1, EED, MAPKAPK5, MAPKAPK3, MAPKAPK2, PDHX, SAMD1, PDHB, SAMD8, SAMD9, LRRC17, LRRC14, FAM111A, EXOC3-AS1, SVOP, SGF29, FAHD2A, DROSHA, CCDC106,
LINC01590, CHRNA7, CHRNA2, GATD3, AARS1, XBP1, PEF1, AP5Z1, FGFR1OP2, ARFRP1, HSFX1, KDM2A, KDM2B, PPHLN1, SIRPA, TRAPPC9, TRAPPC8, TRAPPC1, TRAPPC3, TRAPPC2, TRAPPC5, TRAPPC4, PSMG4, PSMG1, PSMG2,
PSMG3, RRN3P2, TSLIG2, WDCP, C2orf42, FOXM1, GDAP2, GDAP1, FAHD1, TUG1, GLTP, NADSYN1, GATD1, UBTF, CDCA2, CDCA3, CDCA7, CDCA4, CDCA5, CDCA8, MUC7, RSF1, MUC4, CFAP44, SPRED1,
SPRED2, RELT, RELN, RELA, HDGF, CRISPLD2, CRISPLD1, UBE2R2, DIPK1B, KLK2, KLK3, KLK6, RHBDL3, COPS8, COPS2, COPS3, COPS6, COPS4, COPS5, ZNF593, ZNF598, FDFT1, FAM135A, IGF1, SST,
CYP27A1, DDRGK1, FBXL20, SSB, ZNF337, ZNF335, FAM168B, NOAZFP, ZNF331, TEX15, TEX10, THYN1, NTF4, UGDH, NCAPH2, SLCO1A2, TSEN54, CXADR, SLC75A1, ZNF33B, ZNF33A, PATL1, MAD2L2, MAD2L1, GALNS,
ENO2, DYNLL1, GPS1, GPS2, GLO1, CARHSP1, TTC14, TTC17, TTC13, TTC12, TTC19, EPGN, SLC31A1, SLC31A2, ZFP90, RICTOR, EGR2
